# nuclear-transcribed mRNA catabolic process, deadenylation-dependent decay

Organism: Caenorhabditis elegans
Source: Gene Ontology annotations
Aspect: biological process
Evidence codes: IBA biological aspect of ancestor; IEA electronic annotation; TAS traceable author statement

A major pathway of degradation of nuclear-transcribed mRNAs that proceeds through a series of ordered steps that includes poly(A) tail shortening and that can regulate mRNA stability.

Genes annotated directly (5):
- panl-3 (PAN2-PAN3 deadenylation complex subunit PAN3): involved in, IEA
- rle-1 (Regulation of longevity by E3 ubiquitin-protein ligase): involved in, IBA
- let-711 (CCR4-NOT transcription complex subunit let-711): involved in, IBA
- dcs-1 (5'-(N(7)-methyl 5'-triphosphoguanosine)-;m7GpppX diphosphatase): involved in, TAS PMID:15383679; TAS PMID:22985415; IEA
- ccf-1 (CCR4-NOT transcription complex subunit 7): involved in, IBA

Further genes annotated to more specific terms (31):
C35D6.4, ccch-1, ccch-2, ccch-5, ccr-4, dcap-2, dct-13, F38C2.7, gla-3, lsm-1, mex-1, mex-5, mex-6, moe-3, ntl-11, ntl-2.1, ntl-2.2, ntl-3, ntl-4, ntl-9, oma-1, oma-2, panl-2, parn-1, patr-1,
pde-12, pie-1, pos-1, Y116A8C.19, Y116A8C.20, Y60A9.3

Identifier: GO:0000288
Synonyms: deadenylation-dependent mRNA decay; mRNA breakdown, deadenylation-dependent decay; mRNA catabolic process, deadenylation-dependent; mRNA catabolic process, deadenylylation-dependent; mRNA catabolism, deadenylation-dependent; mRNA catabolism, deadenylylation-dependent
Parent terms: is a nuclear-transcribed mRNA catabolic process; is a mRNA destabilization
Child terms with annotated genes: nuclear-transcribed mRNA poly(A) tail shortening (31); deadenylation-dependent decapping of nuclear-transcribed mRNA (4)
